Organism: Homo sapiens
Source: Rat Genome Database disease ontology annotations
Evidence codes: IAGP association of genotype and phenotype

Genes annotated directly (1):
- CTNNA2 (catenin alpha 2): IAGP from ClinVar; IAGP from OMIM; IAGP from ClinVar PMID:25741868; 1 more

Disease: complex cortical dysplasia with other brain malformations 9
A complex cortical dysplasia with other brain malformations characterized by profoundly impaired motor and cognitive development apparent from early infancy that has material basis in homozygous mutation in the CTNNA2 gene on chromosome 2p12.
Identifier: DOID:0061138
Synonyms: CDCBM9
Parent terms: is a autosomal recessive disease; is a complex cortical dysplasia with other brain malformations
